Set: TGF-beta signaling pathway
Species: Homo sapiens
Database: Enrichr library BioPlanet 2019
Set type: genes taking part in a curated pathway
Resource: https://tripod.nih.gov/bioplanet/

Genes (185):
SRC, SMURF1, STRAP, EGF, MAPK3, ZFYVE9, CDK1, FKBP1A, SMAD9, NEDD4L, SMAD7, NOG, FOS, THBS1, YAP1, CDC42, MAPK15, TGFBR2, MAPK9, SPP1, SMAD6, PPP2CA, PIK3R2, CUL1, WNT1,
PJA1, PTK2, TRAP1, HDAC1, RBL1, TFE3, TP53, ITGB3, FST, ARRB2, E2F4, BMP4, EIF2A, NR2C2, PARD6A, SKIL, PIAS2, TGFB3, SMURF2, CDH1, PPP1CA, MAP2K1, COPS5, MAPK8, EP300,
NUP153, SMAD3, OCLN, PDPK1, TRAF6, JUN, TGFBR3, ATF3, INHBA, CAMK2A, HGS, PML, SNIP1, LTBP1, HRAS, XIAP, MAP2K3, GRB2, ZEB2, KLF11, AXIN1, JUNB, FOSB, NUP214, ZNF423,
RHOA, SERPINE1, PIK3R1, MEF2A, STAT3, SMAD2, KLF10, PPM1A, PPP2R2A, SUMO1, SPTBN1, CAV1, JUND, ITCH, CTNNB1, RUNX2, SKP1, MAP2K6, MAPK7, RUNX3, WWP1, STAMBPL1, MAPK10, EFCAB13, CITED1,
CCND1, LEF1, ATF2, HDAC9, ZEB1, LEFTY1, LIF, TFDP1, ITGB1, CCNB2, CREBBP, SIK1, DAXX, EID2, MYC, KLF6, MAP2K2, SMAD1, BAMBI, TGFBR1, DACT2, RBL2, RBX1, LIMK2, BCAR1,
MAPK14, MAPK13, ENG, RAC1, TERT, SNW1, JAK1, ETS1, NFKB1, UBE2I, TGIF1, FOXP3, E2F5, SMAD4, MAPK12, MAP2K4, PIAS1, DAB2, TNF, MAP3K7, RPS6KB1, MAP2K7, APC, RNF111, YWHAE,
MEF2C, BTRC, TGFB1I1, PPP1R15A, SP1, SHC1, ZFYVE16, NEDD9, PPP2CB, PAK2, LEFTY2, MAPK11, PROC, SOS1, UCHL5, TAB1, MAP4K1, PRKAR2A, PDK1, MAPK1, AKT1, STAT1, MAPK6, CCN2, DYNLRB1,
TGFB1, IFNG, RAF1, ITGB6, TGFB2, SKI, MAPK4, TAB2, SMAD5, FOXH1
